Organism: Rattus norvegicus
Source: Rat Genome Database, Mammalian Phenotype annotations

Genes whose perturbation gives this phenotype (3):
- Nfe2l2 (NFE2 like bZIP transcription factor 2): PMID:26637559
- Ackr5 (atypical chemokine receptor 5): PMID:7592696
- Sod3 (superoxide dismutase 3): PMID:24322611

Further genes annotated to more specific terms (5):
- Gper1 (G protein-coupled estrogen receptor 1)
- Hmox1 (heme oxygenase 1)
- Kcnk3 (potassium two pore domain channel subfamily K member 3)
- Mir29b1 (microRNA 29b-1)
- Plekha7 (pleckstrin homology domain containing A7)

Phenotype: abnormal vasodilation
anomaly in the physiological widening of the lumen of the blood vessels by relaxing the underlying vascular smooth muscle
Identifier: MP:0001613
Synonyms: abnormal vascular endothelium-dependent relaxation; abnormal vascular relaxation; abnormal vascular smooth muscle dilation; abnormal vasodilatation; abnormal vasorelaxation
Parent terms: is a abnormal vascular smooth muscle physiology
Child terms with annotated genes: increased vasodilation (4); decreased vasodilation (4)
